Organism: Bos taurus
Source: Gene Ontology annotations
Aspect: cellular component
Evidence codes: IEA electronic annotation

Genes annotated directly: part of, IEA (8):
- ATP6V1A (ATPase H+ transporting V1 subunit A)
- ATP6V1B1 (ATPase H+ transporting V1 subunit B1)
- ATP6V1B2 (ATPase H+ transporting V1 subunit B2)
- ATP6V1C1 (ATPase H+ transporting V1 subunit C1)
- ATP6V1C2 (ATPase H+ transporting V1 subunit C2)
- ATP6V1F (ATPase H+ transporting V1 subunit F)
- ATP6V1G1 (ATPase H+ transporting V1 subunit G1)
- G3MZB6

Further genes annotated to more specific terms (6):
ATP6V1D, ATP6V1E1, ATP6V1E2, ATP6V1G2, ATP6V1G3, ATP6V1H

GO term: proton-transporting V-type ATPase, V1 domain
A protein complex that forms part of a proton-transporting V-type ATPase and catalyzes ATP hydrolysis. The V1 complex consists of: (1) a globular headpiece with three alternating copies of subunits A and B that form a ring, (2) a central rotational stalk composed of single copies of subunits D and F, and (3) a peripheral stalk made of subunits C, E, G and H. Subunits A and B mediate the hydrolysis of ATP at three reaction sites associated with subunit A.
Identifier: GO:0033180
Parent terms: is a proton-transporting two-sector ATPase complex, catalytic domain; part of proton-transporting V-type ATPase complex
Child terms with annotated genes: vacuolar proton-transporting V-type ATPase, V1 domain (12)
